microRNA set: UBE2G1
Species: Homo sapiens
Database: miEAA, NPInter mature

microRNAs (63):
- hsa-miR-1271-5p
- hsa-miR-575
- hsa-miR-548m
- hsa-miR-450b-3p
- hsa-miR-216b-5p
- hsa-miR-1226-3p
- hsa-miR-144-3p
- hsa-miR-137-3p
- hsa-miR-190b-5p
- hsa-miR-4307
- hsa-miR-96-3p
- hsa-miR-19a-3p
- hsa-miR-4298
- hsa-miR-1266-5p
- hsa-miR-3151-5p
- hsa-miR-155-3p
- hsa-miR-32-3p
- hsa-miR-363-3p
- hsa-miR-4277
- hsa-miR-548g-3p
- hsa-miR-200a-3p
- hsa-miR-515-3p
- hsa-miR-525-3p
- hsa-miR-367-3p
- hsa-miR-493-3p
- hsa-miR-2052
- hsa-miR-183-3p
- hsa-miR-769-3p
- hsa-miR-199b-3p
- hsa-miR-382-3p
- hsa-miR-548e-3p
- hsa-miR-548a-3p
- hsa-miR-494-3p
- hsa-miR-548b-3p
- hsa-miR-141-3p
- hsa-miR-656-3p
- hsa-miR-552-3p
- hsa-miR-3161
- hsa-miR-223-3p
- hsa-miR-944
- hsa-miR-371a-3p
- hsa-miR-19b-2-5p
- hsa-miR-3163
- hsa-miR-150-3p
- hsa-miR-2116-3p
- hsa-miR-452-3p
- hsa-miR-127-3p
- hsa-miR-335-3p
- hsa-miR-19b-1-5p
- hsa-miR-4310
- hsa-miR-92a-1-5p
- hsa-miR-199a-3p
- hsa-miR-10b-3p
- hsa-miR-1243
- hsa-miR-25-3p
- hsa-miR-548f-3p
- hsa-miR-216a-3p
- hsa-miR-624-3p
- hsa-miR-92b-3p
- hsa-miR-218-1-3p
- hsa-miR-190a-5p
- hsa-miR-1267
- hsa-miR-20b-3p
